Organism: Homo sapiens
Source: Harmonizome dataset HMDB Metabolites of Enzymes
Set type: metabolite
Association: protein-metabolite associations by manual literature curation
Measurement: association by literature curation

Genes (34):
MGLL, LIPA, APOA1, CD36, APOA5, DGAT2, APOA4, PNPLA3, LIPC, PLB1, CETP, CEL, APOB, LIPG, SLC27A1, CPT1A, MOGAT3, CES1, PNLIP, PNLIPRP1, MOGAT1, MOGAT2, CPT2, PNLIPRP2, APOC3,
DGAT1, LPL, CPT1B, MTTP, APOE, LIPF, LIPE, P4HB, PNPLA4

Gene set: TG(16:1(9Z)/20:4(8Z,11Z,14Z,17Z)/20:1(11Z))
Link: http://www.hmdb.ca/metabolites/HMDB48966
